GO term: D-glucuronate transmembrane transport
Species: Rattus norvegicus
Database: Gene Ontology annotations
Description: The process in which D-glucuronate, the D-enantiomer of glucuronate, is transported across a lipid bilayer, from one side of a membrane to the other.
Identifier: GO:0042874
Parent terms: is a glucuronate transmembrane transport
Aspect: biological process
Evidence codes: IEA electronic annotation

Genes annotated directly (1):
- Slc17a5 (solute carrier family 17 member 5): involved in, IEA
